CA2 Principal, Hippocampus
Homo sapiens, ScType database

Tissue: Hippocampus

Expressed markers (11):
- RGS14 (regulator of G protein signaling 14)
- SOSTDC1 (sclerostin domain containing 1)
- MAP3K15 (mitogen-activated protein kinase kinase kinase 15)
- PCP4 (Purkinje cell protein 4)
- NTSR2 (neurotensin receptor 2)
- VIT (vitrin)
- DUSP5 (dual specificity phosphatase 5)
- AMIGO2 (adhesion molecule with Ig like domain 2)
- STRIP2 (striatin interacting protein 2)
- HS3ST4 (heparan sulfate-glucosamine 3-sulfotransferase 4)
- SYCE2 (synaptonemal complex central element protein 2)
